GO term: tRNA re-export from nucleus
Species: Saccharomyces cerevisiae S288C
Database: Gene Ontology annotations
Description: The directed movement from the nucleus to the cytoplasm of a tRNA that was previously exported to the cytoplasm and then imported back into the nucleus. The processes of primary tRNA export and secondary export (re-export) can be distinguished because in organisms in which tRNA splicing occurs in the cytoplasm, the export of a mature tRNA must occur by re-export.
Identifier: GO:0071528
Synonyms: tRNA reexport from nucleus
Parent terms: is a tRNA export from nucleus
Aspect: biological process
Evidence codes: IBA biological aspect of ancestor; IEA electronic annotation; IGI genetic interaction; IMP mutant phenotype

Genes annotated directly (5):
- CRM1 (exportin CRM1): acts upstream of or within, IMP PMID:33074312
- LOS1 (Ran GTPase-binding protein LOS1): involved in, IGI with MTR10 PMID:20032305; IEA; IBA
- MEX67 (Mex67p): involved in, IMP PMID:33074312
- MSN5 (karyopherin MSN5): involved in, IGI with MTR10 PMID:20032305
- UTP9 (Utp9p): involved in, IMP PMID:19812255
